regulation of cell population proliferation
Danio rerio, ZFIN single-gene phenotypes, by affected structure or process

Any process that modulates the frequency, rate or extent of cell proliferation.

Identifier: GO:0042127
Parent terms: is a regulation of cellular process
Regulates: regulates cell population proliferation
Child terms with annotated genes: negative regulation of cell population proliferation (1); regulation of epithelial cell proliferation (1); regulation of cell proliferation involved in tissue homeostasis (1); regulation of cell proliferation involved in heart morphogenesis (1); regulation of neural precursor cell proliferation (2)
Aspect: biological process

Genes whose perturbation gives this phenotype (3):
- msh2 (mutS homolog 2 (E. coli)): (disrupted) msh2<hu1886/hu1886> ZDB-PUB-080707-5
- mlh1 (mutL homolog 1, colon cancer, nonpolyposis type 2 (E. coli)): (disrupted) mlh1<hu1919/hu1919> ZDB-PUB-080707-5
- msh6 (mutS homolog 6 (E. coli)): (disrupted) msh6<hu1811/hu1811> ZDB-PUB-080707-5

Further genes annotated to more specific terms (5):
- lamb1a (laminin subunit beta 1a)
- lef1 (lymphoid enhancer binding factor 1)
- scrt2 (scratch family zinc finger 2)
- llgl2 (LLGL scribble cell polarity complex component 2)
- thap11 (THAP domain containing 11)
